CDC40
Homo sapiens, Enrichr library huMAP

Set type: proteins that physically interact with the named protein or belong to its complex
Resource: http://proteincomplexes.org/

Genes (15):
AQR, BCAS2, BUD31, CCDC12, CDC5L, CRNKL1, CWC15, DHX8, ISY1, PPIE, RAB43, RBM22, SNW1, SYF2, XAB2
